coated vesicle membrane
Xenopus laevis, Gene Ontology annotations

The lipid bilayer surrounding a coated vesicle.

Identifier: GO:0030662
Parent terms: is a cytoplasmic vesicle membrane; is a bounding membrane of organelle; part of coated vesicle
Child terms with annotated genes: ER to Golgi transport vesicle membrane (28); vesicle coat (43); COPI-coated vesicle membrane (22); clathrin-coated vesicle membrane (49)
Aspect: cellular component
Evidence codes: IEA electronic annotation; ISS sequence or structural similarity

Genes annotated directly (1):
- tepsin.S (ENTH domain containing 2 S homeolog): located in, ISS; IEA

Further genes annotated to more specific terms (97):
- adcy8.L (adenylate cyclase 8 (brain) L homeolog)
- adcy8.S (adenylate cyclase 8 (brain) S homeolog)
- ap1g1.L (adaptor related protein complex 1 subunit gamma 1 L homeolog)
- ap1g2.L (adaptor related protein complex 1 subunit gamma 2 L homeolog)
- ap1g2.S (adaptor related protein complex 1 subunit gamma 2 S homeolog)
- ap1m1.S (adaptor related protein complex 1 subunit mu 1 S homeolog)
- ap1m2.L (adaptor related protein complex 1 subunit mu 2 L homeolog)
- ap1m2.S (adaptor related protein complex 1 subunit mu 2 S homeolog)
- ap1s1.L (adaptor related protein complex 1 subunit sigma 1 L homeolog)
- ap1s1.S (adaptor related protein complex 1 subunit sigma 1 S homeolog)
- ap1s2.L (adaptor related protein complex 1 subunit sigma 2 L homeolog)
- ap1s2.S (adaptor related protein complex 1 subunit sigma 2 S homeolog)
- ap1s3.L (adaptor related protein complex 1 subunit sigma 3 L homeolog)
- ap1s3.S (adaptor related protein complex 1 subunit sigma 3 S homeolog)
- ap2a1.L (adaptor related protein complex 2 subunit alpha 1 L homeolog)
- ap2a2.L (adaptor related protein complex 2 subunit alpha 2 L homeolog)
- ap2s1.L (adaptor related protein complex 2 subunit sigma 1 L homeolog)
- ap3b1.L (adaptor related protein complex 3 subunit beta 1 L homeolog)
- ap3b2.S (adaptor related protein complex 3 subunit beta 2 S homeolog)
- arcn1.L (archain 1 L homeolog)
- atp6ap2.L (ATPase, H+ transporting, lysosomal accessory protein 2 L homeolog)
- atp6ap2.S (ATPase, H+ transporting, lysosomal accessory protein 2 S homeolog)
- atp6v0a1.L (ATPase, H+ transporting, lysosomal V0 subunit a1 L homeolog)
- atp6v0a1.S (ATPase, H+ transporting, lysosomal V0 subunit a1 S homeolog)
- atp6v0b.L (ATPase, H+ transporting, lysosomal 21kDa, V0 subunit b L homeolog)
- atp6v0b.S (ATPase, H+ transporting, lysosomal 21kDa, V0 subunit b S homeolog)
- atp6v0c.L (ATPase, H+ transporting, lysosomal 16kDa, V0 subunit c L homeolog)
- atp6v0c.S (ATPase, H+ transporting, lysosomal 16kDa, V0 subunit c S homeolog)
- atp6v1b2.L (ATPase, H+ transporting, lysosomal 56/58kDa, V1 subunit B2 L homeolog)
- atp6v1b2.S (ATPase, H+ transporting, lysosomal 56/58kDa, V1 subunit B2 S homeolog)
- atp6v1d.L (ATPase, H+ transporting, lysosomal 34kDa, V1 subunit D L homeolog)
- atp6v1d.S (ATPase, H+ transporting, lysosomal 34kDa, V1 subunit D S homeolog)
- atp6v1h.L (ATPase, H+ transporting, lysosomal 50/57kDa, V1 subunit H L homeolog)
- atp6v1h.S (ATPase, H+ transporting, lysosomal 50/57kDa, V1 subunit H S homeolog)
- clta.L (clathrin light chain A L homeolog)
- clta.S (clathrin light chain A S homeolog)
- cltb.L (clathrin, light chain B L homeolog)
- cltb.S (clathrin, light chain B S homeolog)
- cltc.L (clathrin, heavy chain (Hc) L homeolog)
- cltc.S (clathrin, heavy chain (Hc) S homeolog)
- cltcl1.L (clathrin heavy chain like 1 L homeolog)
- cltcl1.S (clathrin heavy chain like 1 S homeolog)
- copa.L (COPI coat complex subunit alpha L homeolog)
- copa.S (COPI coat complex subunit alpha S homeolog)
- copb1.L (COPI coat complex subunit beta 1 L homeolog)
- copb1.S (COPI coat complex subunit beta 1 S homeolog)
- copb2.L (COPI coat complex subunit beta 2 L homeolog)
- copb2.S (COPI coat complex subunit beta 2 S homeolog)
- cope.L (COPI coat complex subunit epsilon L homeolog)
- cope.S (COPI coat complex subunit epsilon S homeolog)
- copg1.L (COPI coat complex subunit gamma 1 L homeolog)
- copg1.S (COPI coat complex subunit gamma 1 S homeolog)
- copg2.S (COPI coat complex subunit gamma 2 S homeolog)
- copz1.L (COPI coat complex subunit zeta 1 L homeolog)
- copz1.S (COPI coat complex subunit zeta 1 S homeolog)
- dbnl.L (drebrin like L homeolog)
- dbnl.S (drebrin like S homeolog)
- dennd1a.S (DENN domain containing 1A S homeolog)
- kdelr1.L (KDEL endoplasmic reticulum protein retention receptor 1 L homeolog)
- kdelr1.S (KDEL endoplasmic reticulum protein retention receptor 1 S homeolog)
- kdelr2.L (KDEL endoplasmic reticulum protein retention receptor 2 L homeolog)
- kdelr3.L (KDEL endoplasmic reticulum protein retention receptor 3 L homeolog)
- kdelr3.S (KDEL endoplasmic reticulum protein retention receptor 3 S homeolog)
- klhl12.L (kelch like family member 12 L homeolog)
- necap1.L (NECAP endocytosis associated 1 L homeolog)
- necap1.S (NECAP endocytosis associated 1 S homeolog)
- necap2.L (NECAP endocytosis associated 2 L homeolog)
- pafah1b1.S (platelet activating factor acetylhydrolase 1b regulatory subunit 1 S homeolog)
- pdcd6.L (programmed cell death 6 L homeolog)
- pef1.L (penta-EF-hand domain containing 1 L homeolog)
- pef1.S (penta-EF-hand domain containing 1 S homeolog)
- rassf10.S (Ras association (RalGDS/AF-6) domain family (N-terminal) member 10 S homeolog)
- reep6.L (receptor accessory protein 6 L homeolog)
- scap.L (SREBF chaperone L homeolog)
- scap.S (SREBF chaperone S homeolog)
- sec23a.L (Sec23 homolog A, COPII coat complex component L homeolog)
- sec23a.S (Sec23 homolog A, COPII coat complex component S homeolog)
- sec23b.L (Sec23 homolog B, COPII coat complex component L homeolog)
- sec24a.L (SEC24 homolog A, COPII coat complex component L homeolog)
- sec24a.S (SEC24 homolog A, COPII coat complex component S homeolog)
- sec24b.L (SEC24 homolog B, COPII coat complex component L homeolog)
- sec24b.S (SEC24 homolog B, COPII coat complex component S homeolog)
- sec24c.L (SEC24 homolog C, COPII coat complex component L homeolog)
- sec24c.S (SEC24 homolog C, COPII coat complex component S homeolog)
- sec24d.L (SEC24 homolog D, COPII coat complex component L homeolog)
- sec24d.S (SEC24 homolog D, COPII coat complex component S homeolog)
- sec31b.L (SEC31 homolog B, COPII coat complex component L homeolog)
- sec31b.S (SEC31 homolog B, COPII coat complex component S homeolog)
- slc30a5.L (solute carrier family 30 (zinc transporter), member 5 L homeolog)
- slc30a5.S (solute carrier family 30 (zinc transporter), member 5 S homeolog)
- srebf1.L (sterol regulatory element binding transcription factor 1 L homeolog)
- srebf1.S (sterol regulatory element binding transcription factor 1 S homeolog)
- srebf2.L (sterol regulatory element binding transcription factor 2 L homeolog)
- srebf2.S (sterol regulatory element binding transcription factor 2 S homeolog)
- tmed7.L (transmembrane p24 trafficking protein 7 L homeolog)
- tmed7.S (transmembrane p24 trafficking protein 7 S homeolog)
- vma21.L (VMA21, vacuolar ATPase assembly factor L homeolog)
